# cysteine dioxygenase activity

Organism: Rattus norvegicus
Source: Gene Ontology annotations
Aspect: molecular function
Evidence codes: IBA biological aspect of ancestor; IDA direct assay; IEA electronic annotation; ISO sequence orthology

Catalysis of the reaction: L-cysteine + O2 = 3-sulfino-L-alanine + H+.

Genes annotated directly (1):
- Cdo1 (cysteine dioxygenase type 1): enables, IDA PMID:16611641; IDA PMID:9824269; IEA; IBA; 1 more

Identifier: GO:0017172
Parent terms: is a oxidoreductase activity, acting on single donors with incorporation of molecular oxygen, incorporation of two atoms of oxygen
